GATB (Homo sapiens): relations recorded in MSigDB transcription factor motif sets

GATB has its expression controlled by FOXO4; KAT2B; MAZ; SREBF1; TCF3.